Organism: Homo sapiens
Source: Enrichr library Rummagene signatures
Set type: gene sets mined from supplementary tables of open-access papers
Resource: https://rummagene.com/

Labelled down (142):
- ABCB6 (ATP binding cassette subfamily B member 6 (LAN blood group))
- ADA (adenosine deaminase)
- ADSS2 (adenylosuccinate synthase 2)
- AGXT (alanine--glyoxylate aminotransferase)
- ALG14 (ALG14 UDP-N-acetylglucosaminyltransferase subunit)
- AQP2 (aquaporin 2)
- ATG3 (autophagy related 3)
- ATP23 (ATP23 metallopeptidase and ATP synthase assembly factor homolog)
- ATPAF2 (ATP synthase mitochondrial F1 complex assembly factor 2)
- BCKDHA (branched chain keto acid dehydrogenase E1 subunit alpha)
- BRF1 (BRF1 general transcription factor IIIB subunit)
- BUD31 (BUD31 spliceosome associated protein)
- CARM1 (coactivator associated arginine methyltransferase 1)
- CCT4 (chaperonin containing TCP1 subunit 4)
- CCT7 (chaperonin containing TCP1 subunit 7)
- CLK3 (CDC like kinase 3)
- CLP1 (cleavage factor polyribonucleotide kinase subunit 1)
- CNOT4 (CCR4-NOT transcription complex subunit 4)
- COASY (Coenzyme A synthase)
- COQ4 (coenzyme Q4)
- CTDSP1 (CTD small phosphatase 1)
- CTU2 (cytosolic thiouridylase subunit 2)
- DDX1 (DEAD-box helicase 1)
- DDX19B (DEAD-box helicase 19B)
- DDX39B (DExD-box helicase 39B)
- DDX41 (DEAD-box helicase 41)
- DDX51 (DEAD-box helicase 51)
- DDX52 (DExD-box helicase 52)
- DHX15 (DEAH-box helicase 15)
- DKC1 (dyskerin pseudouridine synthase 1)
- DPH1 (diphthamide biosynthesis 1)
- DPH3 (diphthamide biosynthesis 3)
- DPH3P1 (diphthamide biosynthesis 3 pseudogene 1)
- EIF3A (eukaryotic translation initiation factor 3 subunit A)
- EIF3D (eukaryotic translation initiation factor 3 subunit D)
- EIF3E (eukaryotic translation initiation factor 3 subunit E)
- EIF3K (eukaryotic translation initiation factor 3 subunit K)
- EMC3 (ER membrane protein complex subunit 3)
- EMG1 (EMG1 N1-specific pseudouridine methyltransferase)
- GAPDH (glyceraldehyde-3-phosphate dehydrogenase)
- GBP1 (guanylate binding protein 1)
- GBP2 (guanylate binding protein 2)
- GBP3 (guanylate binding protein 3)
- GFPT1 (glutamine--fructose-6-phosphate transaminase 1)
- GTPBP4 (GTP binding protein 4)
- HAS1 (hyaluronan synthase 1)
- HDAC1 (histone deacetylase 1)
- HMGB1 (high mobility group box 1)
- HSPA1A (heat shock protein family A (Hsp70) member 1A)
- HSPD1 (heat shock protein family D (Hsp60) member 1)
- IMP4 (IMP U3 small nucleolar ribonucleoprotein 4)
- KRI1 (KRI1 homolog)
- LSG1 (large 60S subunit nuclear export GTPase 1)
- MAK16 (MAK16 homolog)
- MAPK1 (mitogen-activated protein kinase 1)
- MBD5 (methyl-CpG binding domain protein 5)
- MCM5 (minichromosome maintenance complex component 5)
- MUS81 (MUS81 structure-specific endonuclease subunit)
- NEDD8 (NEDD8 ubiquitin like modifier)
- NIP7 (nucleolar pre-rRNA processing protein NIP7)
- NOP58 (NOP58 ribonucleoprotein)
- NR2E3 (nuclear receptor subfamily 2 group E member 3)
- OSGEP (O-sialoglycoprotein endopeptidase)
- PABPC1 (poly(A) binding protein cytoplasmic 1)
- PABPC3 (poly(A) binding protein cytoplasmic 3)
- PARK7 (Parkinsonism associated deglycase)
- PGM1 (phosphoglucomutase 1)
- PLP2 (proteolipid protein 2)
- PLRG1 (pleiotropic regulator 1)
- PLVAP (plasmalemma vesicle associated protein)
- POLQ (DNA polymerase theta)
- POLR1C (RNA polymerase I and III subunit C)
- POLR2E (RNA polymerase II, I and III subunit E)
- POLR2K (RNA polymerase II, I and III subunit K)
- POLR2L (RNA polymerase II, I and III subunit L)
- PPIL2 (peptidylprolyl isomerase like 2)
- PRPF3 (pre-mRNA processing factor 3)
- PSMC1 (proteasome 26S subunit, ATPase 1)
- PSMC5 (proteasome 26S subunit, ATPase 5)
- PTGES3 (prostaglandin E synthase 3)
- PWP1 (PWP1 homolog, endonuclein)
- RACK1 (receptor for activated C kinase 1)
- RAN (RAN, member RAS oncogene family)
- RBM22 (RNA binding motif protein 22)
- RER1 (retention in endoplasmic reticulum sorting receptor 1)
- RIOK2 (RIO kinase 2)
- ROMO1 (reactive oxygen species modulator 1)
- RPL21 (ribosomal protein L21)
- RPL23 (ribosomal protein L23)
- RPL27 (ribosomal protein L27)
- RPL3 (ribosomal protein L3)
- RPL31 (ribosomal protein L31)
- RPL32 (ribosomal protein L32)
- RPL34 (ribosomal protein L34)
- RPL36 (ribosomal protein L36)
- RPL37 (ribosomal protein L37)
- RPL38 (ribosomal protein L38)
- RPL4 (ribosomal protein L4)
- RPS11 (ribosomal protein S11)
- RPS15 (ribosomal protein S15)
- RPS19 (ribosomal protein S19)
- RPS2 (ribosomal protein S2)
- RPS21 (ribosomal protein S21)
- RPS24 (ribosomal protein S24)
- RPS26 (ribosomal protein S26)
- RPS26P11 (ribosomal protein S26 pseudogene 11)
- RPS27 (ribosomal protein S27)
- RPS3A (ribosomal protein S3A)
- RPS9 (ribosomal protein S9)
- RRP8 (ribosomal RNA processing 8)
- SCD (stearoyl-CoA desaturase)
- SEC24A (SEC24 homolog A, COPII component)
- SEC61A1 (SEC61 translocon subunit alpha 1)
- SEC61B (SEC61 translocon subunit beta)
- SEC63 (SEC63 protein translocation regulator)
- SETD2 (SET domain containing 2, histone lysine methyltransferase)
- SHPRH (SNF2 histone linker PHD RING helicase)
- SLC17A1 (solute carrier family 17 member 1)
- SLC31A2 (solute carrier family 31 member 2)
- SMARCA1 (SNF2 related chromatin remodeling ATPase 1)
- SNRPD2 (small nuclear ribonucleoprotein D2 polypeptide)
- SRSF12 (serine and arginine rich splicing factor 12)
- SRSF4 (serine and arginine rich splicing factor 4)
- STK3 (serine/threonine kinase 3)
- TBL3 (transducin beta like 3)
- TIMM22 (translocase of inner mitochondrial membrane 22)
- TIMM9 (translocase of inner mitochondrial membrane 9)
- TKT (transketolase)
- TMEM171 (transmembrane protein 171)
- TP53RK (TP53 regulating kinase)
- TPT1 (tumor protein, translationally-controlled 1)
- TPT1P8 (TPT1 pseudogene 8)
- TSR3 (TSR3 ribosome maturation factor)
- U2AF2 (U2 small nuclear RNA auxiliary factor 2)
- UBA2 (ubiquitin like modifier activating enzyme 2)
- UCHL3 (ubiquitin C-terminal hydrolase L3)
- UFD1 (ubiquitin recognition factor in ER associated degradation 1)
- UMPS (uridine monophosphate synthetase)
- USP39 (ubiquitin specific peptidase 39)
- UTP15 (UTP15 small subunit processome component)
- WDR3 (WD repeat domain 3)
- WDR82 (WD repeat domain 82)

Gene list: PMC6093925-41598 2018 30713 MOESM8 ESM.xlsx-Down B2T0 B2T4b-Gene Symbol
Study: PMC6093925
